Phlogius sp. CYC-2015: curated Gene Ontology annotations
Source: UniProt-GOA
Evidence codes: EXP inferred from experiment

extracellular region (cellular component, GO:0005576)
- P0DL57 (Mu-theraphotoxin-Phlo1a): located in, EXP PMID:26134258
- P0DL58 (Mu-theraphotoxin-Phlo1b): located in, EXP PMID:26134258
- P0DL59 (Mu-theraphotoxin-Phlo2a): located in, EXP PMID:26134258
